# MP_EMBRYONIC_LETHALITY_PRIOR_TO_TOOTH_BUD_STAGE_INCOMPLETE_PENETRANCE

Organism: Mus musculus
Source: MSigDB 2026.2.Mm, Mammalian Phenotype Ontology

the appearance of lower than Mendelian ratios of organisms of a given genotype due to death of some, but not all of the organisms prior to the appearance of tooth buds (Mus: E12-E12.5)

Members (94):
- Smarce1 (SWI/SNF related BAF chromatin remodeling complex subunit E1)
- Nfe2l1 (nuclear factor, erythroid derived 2,-like 1)
- Spint2 (serine protease inhibitor, Kunitz type 2)
- Gnl3 (guanine nucleotide binding protein nucleolar 3)
- Glul (glutamate-ammonia ligase)
- Hspd1 (heat shock protein 1 (chaperonin))
- Wdr1 (WD repeat domain 1)
- Wee1 (WEE 1 homolog 1 (S. pombe))
- Gne (glucosamine (UDP-N-acetyl)-2-epimerase/N-acetylmannosamine kinase)
- Secisbp2 (SECIS binding protein 2)
- Zfp949 (zinc finger protein 949)
- Amot (angiomotin)
- Lrp6 (low density lipoprotein receptor-related protein 6)
- Lonp1 (lon peptidase 1, mitochondrial)
- Nf2 (neurofibromin 2)
- Pik3cb (phosphatidylinositol-4,5-bisphosphate 3-kinase catalytic subunit beta)
- Impdh2 (inosine monophosphate dehydrogenase 2)
- Cdc20 (cell division cycle 20)
- Eif4e (eukaryotic translation initiation factor 4E)
- Supv3l1 (suppressor of var1, 3-like 1 (S. cerevisiae))
- Rock1 (Rho-associated coiled-coil containing protein kinase 1)
- Rai1 (retinoic acid induced 1)
- Bsg (basigin)
- Ddx3x (DEAD box helicase 3, X-linked)
- Hars2 (histidyl-tRNA synthetase 2)
- Rab6a (RAB6A, member RAS oncogene family)
- Kpna7 (karyopherin subunit alpha 7)
- Ints15 (integrator complex subunit 15)
- Rgs4 (regulator of G-protein signaling 4)
- Ptpn11 (protein tyrosine phosphatase, non-receptor type 11)
- Eef1e1 (eukaryotic translation elongation factor 1 epsilon 1)
- Thoc2 (THO complex 2)
- Ddah1 (dimethylarginine dimethylaminohydrolase 1)
- Tpt1 (tumor protein, translationally-controlled 1)
- Tada3 (transcriptional adaptor 3)
- Rangap1 (RAN GTPase activating protein 1)
- Hif1a (hypoxia inducible factor 1, alpha subunit)
- Stim1 (stromal interaction molecule 1)
- Pdcd10 (programmed cell death 10)
- Cops6 (COP9 signalosome subunit 6)
- Efnb2 (ephrin B2)
- Tnnt2 (troponin T2, cardiac)
- Mcl1 (myeloid cell leukemia sequence 1)
- Trit1 (tRNA isopentenyltransferase 1)
- Cdk2ap1 (cyclin dependent kinase 2 associated protein 1)
- Dhx8 (DEAH-box helicase 8)
- Pikfyve (phosphoinositide kinase, FYVE type zinc finger containing)
- Slc40a1 (solute carrier family 40 (iron-regulated transporter), member 1)
- Nes (nestin)
- Bcas3 (BCAS3 microtubule associated cell migration factor)
- Mcm10 (minichromosome maintenance 10 replication initiation factor)
- Kdm1a (lysine (K)-specific demethylase 1A)
- Fgfr1 (fibroblast growth factor receptor 1)
- Gcsh (glycine cleavage system protein H (aminomethyl carrier))
- Bmpr2 (bone morphogenetic protein receptor type 2)
- Dad1 (defender against cell death 1)
- Kmt2b (lysine (K)-specific methyltransferase 2B)
- Hmces (5-hydroxymethylcytosine (hmC) binding, ES cell specific)
- Pax6 (paired box 6)
- Rpl38 (ribosomal protein L38)
- Fgl2 (fibrinogen-like protein 2)
- Tsix (X (inactive)-specific transcript, opposite strand)
- Smg6 (SMG6 nonsense mediated mRNA decay factor)
- Fktn (fukutin)
- Slc34a2 (solute carrier family 34 (sodium phosphate), member 2)
- Ilk (integrin linked kinase)
- Kif11 (kinesin family member 11)
- Lifr (LIF receptor alpha)
- Uba3 (ubiquitin-like modifier activating enzyme 3)
- Kif22 (kinesin family member 22)
- Chaf1a (chromatin assembly factor 1, subunit A)
- Med1 (mediator complex subunit 1)
- Polr2m (polymerase (RNA) II (DNA directed) polypeptide M)
- Ube2q1 (ubiquitin-conjugating enzyme E2Q family member 1)
- Egfr (epidermal growth factor receptor)
- Ctdnep1 (CTD nuclear envelope phosphatase 1)
- Nhlrc2 (NHL repeat containing 2)
- Sprn (shadow of prion protein)
- Exosc1 (exosome component 1)
- Palb2 (partner and localizer of BRCA2)
- Smad4 (SMAD family member 4)
- Alppl2 (alkaline phosphatase, placental-like 2)
- Dsg2 (desmoglein 2)
- S100a8 (S100 calcium binding protein A8 (calgranulin A))
- Lig3 (ligase III, DNA, ATP-dependent)
- Tfap2c (transcription factor AP-2, gamma)
- Matr3 (matrin 3)
- Gapdh (glyceraldehyde-3-phosphate dehydrogenase)
- Nelfb (negative elongation factor complex member B)
- Myl1 (myosin, light polypeptide 1)
- Nr5a2 (nuclear receptor subfamily 5, group A, member 2)
- Apc (APC, WNT signaling pathway regulator)
- Gdf3 (growth differentiation factor 3)
- Htt (huntingtin)

Exact source: MP:0014258
